GO term: amidophosphoribosyltransferase activity
Species: Homo sapiens
Database: Gene Ontology annotations
Description: Catalysis of the reaction: 5-phospho-beta-D-ribosylamine + L-glutamate + diphosphate = 5-phospho-alpha-D-ribose 1-diphosphate + L-glutamine + H2O.
Identifier: GO:0004044
Parent terms: is a pentosyltransferase activity
Aspect: molecular function
Evidence codes: IBA biological aspect of ancestor; IEA electronic annotation; ISS sequence or structural similarity; TAS traceable author statement

Genes annotated directly (1):
- PPAT (phosphoribosyl pyrophosphate amidotransferase): enables, TAS PMID:8106516; IEA; ISS; IBA
